Organism: Candida dubliniensis CD36
Source: Gene Ontology annotations
Aspect: molecular function
Evidence codes: IEA electronic annotation

Genes annotated directly (1):
- CDC47 (DNA replication licensing factor MCM7): enables, IEA | contributes to, IEA

Genes annotated directly: enables, IEA (87):
RVB2, SNQ2, CD36_42650, PXA1, CD36_25080, CD36_03060, CCT5, PMR1, YOR1, CDR3, CD36_50570, MLT1, CD36_06590, CDR1, CD36_45750, CCT3, CCT7, SRP54, PR26, MDL2, CD36_83200, CD36_42960, CAF16, ADP1, CD36_22910,
GDA1, CDR2, CRP1, CD36_65180, PMA1, DYN1, RFC2, ATM1, RPT6, CCC2, BMS1, RFC4, HST6, RAD51, SPF1, SRP101, RPT4, ORC4, RIX7, SMC1, MODF, CD36_46260, CCT8, CD36_28840, YME1,
CD36_31350, ENA21, CD36_17110, CD36_85340, CD36_33830, KIP2, CD36_87150, TCP1, CDR11, CD36_46380, AFG1, CTF18, RPT5, AFL1, PXA2, PIM1, MLH3, RPT1, ROA1, CD36_04380, YTA6, MDR1, CD36_84180, RFC1, GCN20,
CCT2, CD36_32210, CD36_45920, PIF1, RFC5, YCF1, ELF1, PMC1, DLH1, ENA2, CCT6, RLI1

Genes annotated directly: contributes to, IEA (4):
BRN1, YCS4, MCM6, CDC54

GO term: ATP hydrolysis activity
Catalysis of the reaction: ATP + H2O = ADP + H+ phosphate. ATP hydrolysis is used in some reactions as an energy source, for example to catalyze a reaction or drive transport against a concentration gradient.
Identifier: GO:0016887
Synonyms: adenosine 5'-triphosphatase activity; adenosine triphosphatase activity; adenosinetriphosphatase activity; ATP hydrolase activity; ATP phosphohydrolase activity
Parent terms: is a ribonucleoside triphosphate phosphatase activity; part of ATP-dependent activity
